Increased Cholesterol Level MP:0003982
Mus musculus, Enrichr library MGI Mammalian Phenotype Level 4 2024

Set type: genes associated with a phenotype
Resource: http://www.informatics.jax.org/

Genes (28):
Abca12, Abcb11, Apobec1, Apoc1, AQP12A, Csf2ra, Cyp27a1, Ddit3, Gk5, Hnf1a, Ilkap, Lama2, Lcat, Ldlr, Lep, Lepr, Lpin1, Lpl, Lrp5, Lrp6, Mrps12, Neu4, Npc1, Pctp, Pla2g6,
Pnpla1, Scarb1, Terf2ip
